positive regulation of telomere capping (GO:1904355)
Mus musculus, miEAA, GO Annotations indirect mature

microRNAs (52):
- mmu-miR-377-3p
- mmu-miR-467g
- mmu-miR-466n-3p
- mmu-miR-466d-3p
- mmu-miR-5101
- mmu-miR-200b-3p
- mmu-miR-329-3p
- mmu-miR-19b-3p
- mmu-miR-335-3p
- mmu-miR-9-5p
- mmu-miR-378a-3p
- mmu-miR-467f
- mmu-miR-149-5p
- mmu-miR-297a-5p
- mmu-miR-125b-5p
- mmu-miR-466e-3p
- mmu-miR-344d-3p
- mmu-miR-17-5p
- mmu-miR-429-3p
- mmu-miR-669m-3p
- mmu-miR-204-5p
- mmu-miR-3112-5p
- mmu-miR-338-5p
- mmu-miR-7b-5p
- mmu-miR-15a-5p
- mmu-miR-669f-3p
- mmu-miR-1224-5p
- mmu-miR-5125
- mmu-miR-466q
- mmu-miR-466a-3p
- mmu-miR-297b-3p
- mmu-miR-3470a
- mmu-miR-369-3p
- mmu-miR-374b-5p
- mmu-miR-362-3p
- mmu-miR-181a-5p
- mmu-miR-155-5p
- mmu-miR-376b-3p
- mmu-miR-344e-3p
- mmu-miR-136-5p
- mmu-miR-3108-5p
- mmu-miR-3110-5p
- mmu-miR-410-3p
- mmu-miR-200c-3p
- mmu-miR-24-3p
- mmu-miR-340-5p
- mmu-miR-381-3p
- mmu-miR-539-3p
- mmu-miR-3071-5p
- mmu-miR-124-3p
- mmu-miR-1197-3p
- mmu-miR-26a-5p
